Organism: Mus musculus
Source: CellMarker 2.0
Tissue: Mammary gland
Condition: normal

Marker genes (1):
- Cd3e (CD3 antigen, epsilon polypeptide): experiment (PMID 34745127)

Cell type: T cell, Mammary gland
Cell Ontology: CL:0000084
Papers: Ductal Macrophages Predominate in the Immune Landscape of the Lactating Mammary Gland. Frontiers in immunology 2021 (PMID 34745127)
